Transcription factor: Snai1 (snail family zinc finger 1)
Organism: Mus musculus
Source: TFLink, small- and large-scale evidence (part 1 of 3)

Targets (8741):
Abhd10, Dnajc12, Tmem63b, Eef1akmt3, Fmnl3, Anks6, Bud23, Map2k4, Tmx3, Fzd4, Zc3h12b, Nsmce3, Tmed2, Tmem47, Copz1, Tor1aip2, Lyrm4, Phf5a, Insig1, Atg9a, Hook3, Arsb, Zfand2a, Trnp1, Timmdc1,
Zfp719, Nek1, Fpgt, Exoc6, Cdc40, Zc3h15, Dnttip2, Cacul1, Gabpa, Net1, Anxa3, Rpl36, Hyou1, Mthfr, Brcc3, Ddx21, Zfp563, Rpl18a, Haus1, Wdr11, Myh9, Dhx30, Fam161a, Prrc1, Epb41l2,
H2-Q4, Epb41, Sms, Ldha, Ap1ar, Dars1, Tma7, Ifrd1, Fam221b, Plpp5, Thg1l, Rnd1, Kbtbd4, Ube2j1, Prkaca, Trpc1, Tpst2, Sec24a, Ttc39d, Pbld2, Gpatch2, Crocc, Mrm2, Sdc1, Camkk1,
Ubqln2, Gins2, Abcd1, Banp, Ell2, Get3, Stard9, Calm3, Srp19, Sympk, Coro2a, Ext1, Zfp639, Ror2, Tsen54, Cngb1, Cpsf4, Vamp4, Cln5, Apc2, Gtf3c5, Rilpl2, Snai1, Tirap, 1810010H24Rik,
Rnf11, Rplp0, Rfc4, Pank2, Trim44, Gm27021, Kit, Farsb, Tmco6, Pdlim5, Mmp2, Zwilch, Rasl10a, Gmfb, Efl1, Nudt2, Kdm2b, Sf3b2, Cnst, Evl, Kif24, Id1, Map2k1, Coq9, Zscan26,
Arhgef18, Zfp397, Ahcyl1, Serinc2, Rpl23, Stk39, Eif3b, Cggbp1, Fbxo46, Pbld1, Micos10, Isg20l2, Nt5dc3, Egr1, Phkg2, Jph1, Spag4, Gas1, Ptcd2, Surf4, Ubr7, Pnpt1, Rnmt, Lancl3, Pias4,
Bicd1, Fnbp4, Tead3, Mxi1, Zfp169, Nmral1, Ehmt1, Pals1, N4bp3, Mllt3, Rab13, Kat6a, Tmem209, Accs, Gm16253, Arl6ip4, Ciapin1, Sppl2b, Eif4g2, Phf7, Ark2n, Plaat3, Uckl1, Msto1, Tmcc2,
Lsg1, Zfp740, Als2cl, Rhod, Ppp1r7, Sqle, Farsa, Rpl12, Atrn, Ahnak, Avl9, Usf2, Tbrg1, Mrps24, Sox4, Trim23, Mrpl3, Brd1, Gm20715, Cltb, Synrg, Coro6, Zxdc, Zdhhc4, Calu,
Epc1, Pabpn1, Susd6, Myl6b, Zbtb37, Jmjd7, Ribc1, Rc3h1, Mcu, Fkbp4, Hdgfl2, Ppcs, Pepd, Odad3, Lcor, Ccdc117, R3hdm2, Numa1, Slco2a1, Marchf9, Zfp383, Lysmd1, Plscr2, Brap, Btg1,
Actr1a, Rps6ka4, Ppp1cc, Ndfip1, Riok3, Itpripl1, Umad1, Alkbh5, Ccm2, Tsc1, Zscan20, Rhot1, Stk25, Adprm, Rbpms, Rock1, Zfp638, Adgra1, Erich2, Mthfd1, Brpf1, Lgals3, Gas2, Aga, Tagln2,
Zfp11, Slc35a1, Idh3b, Zfp219, Nudcd1, Rps13, Rps19, Stk10, Pex12, Phf6, Aacs, Srsf5, Zmym1, Mettl6, Tesmin, Rab21, 2010109A12Rik, Ciz1, Atp2a2, Bmpr2, Ube2o, Nono, Vps35l, Smdt1, Stag2,
Tbl3, Golph3l, Dcun1d4, Fkbp9, Impdh2, Nabp2, Syde2, Jpt2, Nrm, Katnal2, Lpar1, Ears2, Shf, Hacd2, Yars2, Stat5b, Ric8a, Patl1, Zfp959, Mbnl1, Pabir1, Mms19, Rbm25, Rnf157, Steap1,
Pbx3, 4930523C07Rik, Pxmp4, Naxe, Septin5, Ccnd2, Zfp41, Sf3b6, Tsc22d1, Mapk9, Tcf4, Dstyk, Ift43, Coa3, Rps10, H2ac20, Zfr, Mrps18a, Atp5pb, Dynlt1, Aprt, Ccno, Cish, Tchp, Zfp770,
Tyw2, Zfp260, Myo1c, Azin1, Epo, Tardbp, Usp16, Cnot12, Ctbp1, Hnf4a, Galnt15, Clu, Unc119, Stk17b, Gba2, Crebl2, Psmc1, D8Ertd738e, Mtif2, Slc11a2, Nup93, Zbtb40, Daam1, Izumo4, Gphr,
Sec62, Arf5, Zbtb10, Ap4e1, Prdx6, Rrs1, Dedd, Josd1, Atp5po, Psma3, Cep85l, Mafb, Sptlc1, Spring1, Yeats2, Dync1h1, Derpc, Polr3b, Gm19426, Lrrc59, Ccni, Ngf, Ppp1r11, Fam168b, Eftud2,
Gm10642, Srp9, Upf3b, Exosc3, Trmt6, Dnajc21, Mapk8, Kif1b, Ctdspl2, Pold4, Atad1, Tnfaip2, Clybl, Lrp10, Rnf145, Dpy30, Msx1, Zfp511, Tmem217, Haus5, Edrf1, Ogfod2, Cd47, Pde7a, Ranbp3,
Pfdn6, Ttl, Irf1, Dhrs13, Snrpd1, Ifi30, Dclre1b, Smad7, Impa2, Dvl1, Gm42791, H2bc3, Cct3, H60b, Hyal2, Abcd3, Mrpl42, Cebpd, Mgat4b, Seh1l, Slc20a2, Atrip, Map7d1, Dlat, Ap3s1,
Dlst, Rabl6, Miga1, Nxf1, Cyp4f16, Rbm15b, Ammecr1l, Mttp, Rbm39, Med7, 4933424G06Rik, Apip, Atp6v1d, Ecd, Ap1g1, Cdkn1b, Zfp809, Zkscan6, Pdcd5, Pkig, Dtx3l, Ttc9c, Zfp174, Opa1, Loxl1,
Gm20695, Kpna2, Gucd1, Slc25a4, Tmem67, Commd7, Rcbtb1, Zfat, Tbcc, Ccser2, Wdr54, Gpkow, Pdxp, Anapc2, Zfp607b, Mettl9, Dda1, Hscb, Psmb2, Pierce2, Cep19, Mcm2, Drc10, Usp2, Foxa2,
Mis12, Ralgds, Ola1, Cflar, Spryd7, Gprin3, Cpt2, Gpr137c, Bpnt1, St7l, Tmco4, Proser3, Gnl1, Wdr89, H2ac11, Ccdc71, Xrcc2, Thoc3, Mospd3, L2hgdh, Tfb1m, Glb1l, Haspin, Mcam, Castor1,
Clpp, Cops4, Bcl2l2, Lrp11, Zdhhc13, Ssbp1, Cul3, Ak9, Mgat1, Tmem63a, Helq, Arl2bp, Ppdpf, Grk4, Srp14, Gmnn, Vta1, Rnf19b, Tgs1, Racgap1, Cmss1, Crebrf, Glg1, Ddx6, Adk,
Etfbkmt, Rps19bp1, Lrrc42, Spopl, Tsnax, Ccdc47, Cnot2, Nemf, Suco, Ccnl2, Nupr1, Ltbp2, Lhfpl6, Cdk11b, Stxbp1, Kyat1, Cops5, Mrpl58, Fam171a2, Rcc1, Cotl1, Rplp2, 2010315B03Rik, Klhl10, Zranb2,
Il17ra, Pcbp3, Fam76b, Svbp, Msl1, Hexd, Arhgap4, Hectd3, Ap5b1, Mrpl20, Prc1, Bin1, Zfp280d, Atf1, Prrc2b, Slc44a2, Lgalsl, Snrpa, Cep57l1, Itprid2, Smim30, Mpp7, Nek9, Tubgcp4, Fam163b,
Commd2, Tmem230, Msrb1, Retreg3, Spin4, Mcl1, Zc3hc1, Cwc27, Paox, Pigu, Egf, Gcnt4, Zmym3, Rnase4, Atg4d, Elp3, Twf2, Il1r1, Edc4, Rev1, Espl1, Rapgef3, Gch1, Pnkd, Sptlc2,
Kpna6, Tango2, Casd1, Smap1, Wdr43, Trp53inp1, Ccdc167, Ubiad1, Baz2b, Gars1, Prkx, Tomm22, Tram1, Sap30, Pcmtd1, Pole3, Sox12, Cript, Slc38a2, Tmem129, Cog6, Mier2, Dgat1, Gmip, Ggn,
Ctbs, Cdc25c, Snx5, Gclc, Stt3b, Mcrip1, Zbtb3, Cdca8, Sema7a, Sccpdh, Nxpe3, Wdr48, Hspd1, Eya3, Nfrkb, Sec31a, Med11, Rcor2, Thap3, Hadhb, Gdi2, Isy1, Cbl, Tmem128, Irf2bp1,
Dsel, Niban2, Tbcb, Ehd1, Sinhcaf, Ppt1, Lrrfip2, Pld3, Kif20b, Phykpl, Coro1c, Pkia, Pax3, Arhgap17, Commd4, Slc25a46, Cramp1, Mapkapk2, Alg13, Etv5, Ttc39b, Qrich1, Ehmt2, Socs2, Cdc20,
Sema6a, Herc1, Grb2, Clk2, Slc38a12, Tm9sf2, Dlx3, Papss1, Maskbp3, Clcn3, 2210016L21Rik, Hebp1, Tsen34, Sir2l1, Arhgef17, Klhl7, Scarb1, Ccdc124, Hip1r, Mki67, Slc66a2, Wdr90, Ctnnb1, Mov10, Pdp2,
Zfp984, Cadm4, Tbc1d24, Smyd4, Arl5a, Zfp637, Bmp1, Cdv3, Trappc14, Myl12b, Gstz1, S100a16, Pigyl, Mgat4a, B4galnt1, Wrap73, Mrps9, Mcur1, Gdnf, Ipmk, Tpgs2, Dcun1d2, Ivd, Cdc14a, Cntln,
Pym1, Ckap2, Adhfe1, Supt5, Eif2a, Cdc73, Msh6, Zmat3, Pask, Terf2ip, Zfp438, Gata2, Tmem116, Ttll12, Yipf1, Atad3a, Zfp704, Tpm4, Ccne2, Mkrn2, Actr3, Ppan, Slc8b1, Ifih1, Yes1,
Irf2bp2, Phgdh, Arhgap42, Tmem94, Pacsin2, Marf1, Ppp1r2, Ankrd13a, Psmd7, Wdr76, Rce1, Glra1, Ftsj1, Zbtb26, Ncoa4, Gprasp1, Ywhag, Trim32, Tomm7, Brip1, Micos13, Tep1, Polr3g, Ap2b1, Gid4,
Pisd, Vps18, Serbp1, Mfap1b, Sf3b3, Trappc2b, Rbpms2, Gm3604, Lgals1, Fbxl14, Cyth1, Tk2, Efna4, Gm10941, Mettl4, Srcap, Men1, Dnajb14, Scnm1, Plcb4, Smc3, Dyrk3, Abhd17b, Polr2c, Wrn,
Zfp410, Taf6l, Ptpdc1, Slc22a17, Clcn6, Gtf2f2, Immp1l, Dmxl1, Rpl37, Flt3l, Malsu1, Has2, Zfp574, Polg2, Six5, Glis3, Zfp36, Ggh, Mid1ip1, Anxa1, Rhpn2, Plag1, Pex10, Slc17a6, Spin1,
Mtpn, Plcd1, Ube2e1, Rabgap1, Golga3, Ankrd37, Synj1, Zc3h18, Dgcr6, Sort1, Zmym5, Cdca7l, Zfp267, Rnf5, Fam199x, Prdm11, Ubl3, Sdr39u1, Kif3b, Golm2, Map4, Spc24, Trmt1l, Tnfrsf9, Galk2,
Pcgf5, Fanci, Bst2, Slc12a4, Gsto1, Aldh6a1, Ralgps1, Plpbp, Babam1, Ell, Baz1b, Ptpn14, Mia2, Fut8, Rpsa, Gnpda1, Ggnbp2, Gm20521, Rbm14, Rps17, Hoxa3, Thap2, Rpl35a, Hmgb2, H1f5,
Snrpe, Tiparp, Btg3, Mrtfb, Cers2, Sh3pxd2b, Smim10l1, Slc22a21, Cndp2, Serinc4, Acaca, H2ac6, Hipk1, Atl3, Arpc5l, Smg5, Zfp458, Prune1, Ap1s2, Ywhaq, Pxn, Mmd, Chchd6, Ddx42, F8a,
Zfp691, Pfdn4, Atxn7l1, Rab8b, Ddx55, Dhx34, Kxd1, Fam161b, Hsd17b12, Jmjd6, Mars1, Etfa, Xntrpc, Ndufs3, Sirt2, Ccdc102a, Trafd1, Nadsyn1, 4933406P04Rik, Acy1, Agfg1, Trmu, Nkapl, Magi3, Btf3l4,
Polr1c, Sugp1, Ubn1, Mccc2, Myo19, Zdhhc2, Zbtb25, Zbtb38, Tmem208, Senp5, Nploc4, Fyco1, Trap1, Lsm14a, Ramacl, Krt7, Tst, Man2a1, Arsa, Bcdin3d, Nop56, Arl16, Riox1, Rmnd5a, Tars1,
Lrif1, Srebf2, Wbp1l, Rad21, Tor3a, Spout1, Abracl, Mlycd, Cox4i1, Flnb, Phc3, Lhx6, Cabin1, Irak1, Evi5, Cited2, Aldh3a2, Hivep3, Iars1, H2az1, Crtc2, Eva1b, Zmat1, Cacybp, Tfdp2,
Bmf, Cox5b-ps, Bcor, Zfp644, Ccl25, Rab10, Cdc42se1, Tbx15, Adamts10, Mecom, Cast, Bmal1, Asns, Tmem243, Mcm7, Sema6c, Mrrf, Chchd5, Fdft1, Ccnh, Mapre2, Actr10, Gfod1, Ascc3, Vps33a,
Nol9, Cenpt, Golim4, Dcps, Ost4, Yif1a, Rnf166, Eif1ax, Paqr3, Gdpd5, Efcab11, Pik3c3, Set, Fads2, Cul2, Lyplal1, Asap3, Tial1, Actl6a, Syne3, Lrrc8b, Lrriq3, Cct7, Slc39a14, Grn,
Psma2, Sf1, Nherf1, Lss, Drc4, Phax, Nrde2, Rpl22l1, Med19, Msln, Med17, Abhd8, Pacs2, Gigyf2, Alyref, Alad, Sik2, Rasl11b, Kctd20, Nsl1, Manf, Serac1, Cdan1, Tmem70, Arrdc1,
Capza1, Eapp, Arf2, Micall2, Sfxn2, Abhd16a, Zfp68, Pfas, Klhl28, Rpl31, Gtf2b, Vps4b, Zfp689, Tmem120b, Acat2, Ndufb10, Ipo11, Gm20532, Samd1, Mettl28, Pard6b, Fntb, Memo1, H2ac10, Otud6b,
Mrps25, Taf9, Tmem218, Acad8, Farp1, Them6, Rreb1, Mcmbp, Cfap20dc, Slc6a8, Psmc2, Neil1, Dctpp1, Rbm47, Fbn1, 1810062G17Rik, Pgap3, Strada, Npepl1, Unc13c, Elapor2, Hnrnpl, Myo1b, Aff1, Bdp1,
Dnaja2, Tet3, Lrrc8c, Hgsnat, Mnd1, Med14, Egfr, Scfd2, Ssbp3, Qtgal, Zcchc9, Pknox1, Mettl15, Lims1, Iqgap1, 9530068E07Rik, Mrc2, Cant1, Me2, Polr3k, Repin1, Ormdl1, Endov, Gabre, Sdf2l1,
AW554918, Itm2b, Asb7, Heatr3, Pfkfb2, Eef1g, Mbip, Xab2, Mfn1, Gtf2h3, Zfp867, Mcat, Ercc6l, Zfp593, Nt5e, Csnk2a2, Tspan3, Nomo1, H2bc22, Pxk, Myo5a, Usp31, Pars2, Acot13, Scamp2,
Ubb, Ap2a2, Lmbr1l, Klf16, Dbn1, Isoc2b, Fbxl6, Ccz1, Slc25a3, Tulp4, Irgm1, Phf3, Fam229b, Bud31, Traf7, Acad10, Sp1, Marchf6, Mob3b, Bivm, Dbil5, Zbed6, Tmtc4, Rubcn, Nr4a2,
Scaf8, Csn3, Akip1, Cep89, Epop, Tmem216, Atxn2l, Spcs3, Mtss1, Oxa1l, Poln, Tmem39a, Tpmt, Pim2, Ranbp2, Itpka, Rps29, Nol8, Zfp280b, Dlc1, Zeb2, Dnajc17, Cpt1c, Brpf3, Uba3,
Zfp622, Map1b, Ccdc148, Dnajb1, Tpx2, Coq5, Wdr24, Arid1a, Gmfg, Mtcp1, Nme4, Neu1, Agtrap, Smarcc2, Atmin, Asxl2, Ar, Degs1, Ca7, Tor1aip1, Denr, Kat14, Cd44, Cfap300, Prkar1a,
Rbm38, Atp11b, H2bc7, Myd88, Larp1, Grin1, Cdk5, Pdlim2, Asb15, Srsf4, Ccdc136, Nol12, Camk2d, Mrpl55, Sco2, Churc1, Sbf2, Osmr, Crkl, Ranbp9, Lrig2, Tmem127, Uba6, Abcc10, Snrnp200,
M6pr, Zfp275, Chmp7, Slc68a2, Isg15, Cdc25b, Ctxn2, Tada3, Taf4, Pcdh7, Znrd2, Rpusd1, Pigg, Enox2, Sanbr, Dusp28, Gm6034, Zfp592, Oscp1, Dcxr, Rcan3, Arl4c, Mob1a, Arpc1b, Ppp2r5a,
Nf1, Exosc8, Smo, Trim59, Tsr3, Arglu1, Usp22, P2ry1, Emc2, Gramd4, Rabif, Mgst3, Grpel2, Polr2a, Plxnb1, Rbsn, Dis3l2, Nubp1, Ramp1, Fuom, Vps13d, Gem, Klhl24, Med10, Bbof1,
Gspt1, Recql5, Lrpprc, Esco2, Osbpl9, Dad1, Nbdy, Zbtb35, Akt3, Prdx5, Selenom, Cd274, Rpap2, Txndc12, Tgfbrap1, Noxo1, Rap1b, Nr4a1, Thumpd3, Ift20, Fam76a, Taldo1, Gcat, Arhgap11a, Abcf1,
Cox7c, Aaas, Akt2, Fdx2, Ap4s1, Tmppe, Chd3, Cenpw, Rabep2, Alg5, Stk24, Med20, Cox5a, Cenatac, Dnase1l1, Idnk, Nap1l1, Lpin2, Trp53inp2, Bnip3, Daxx, Uck1, Amotl1, Vps41, Iars2,
Spdye4b, Ctcf, Egln2, H2aj, Vps13c, Rbm27, Cirbp, Bnip2, Ttyh3, Aff4, Zcchc4, Clptm1, Mast3, Neurl2, Dpy19l4, Bahd1, Plekhg3, Zfp318, Hrh3, Tnfaip8, Plppr2, Mtmr14, Lrmda, L3mbtl3, Ankrd27,
Mettl25, Dnajb9, Myl12a, Bcl6, Elf4, Mier3, Jmjd4, Unc50, Spata1, Prkar2a, Smg1, Ep400, Hdac11, Disp2, Rwdd3, Dip2b, Coxfa4, Plpp6, Usp46, Top2a, Llgl1, Gxylt1, Slc33a1, Ghitm, Eloc,
Stk4, Scoc, Coq6, Gabpb2, Vegfa, Gng5, Rdh13, Bnip1, Hint2, Zfp316, Ebag9, Erlin2, Iqch, Brwd3, Birc5, Snx19, Ubap1, Rsl24d1, Xrn2, Brd4, Vps45, Epha4, Jpt1, Ca9, Pheta2,
Slc35f6, Spag9, Cwf19l2, Klhl17, Ppp2cb, Glt1d1, Eif5a, Akt1, Slc46a1, Abhd11, Txnrd2, Ccnb1, Zfp382, Arhgef10, Htra1, Lrrc73, Cldn3, Bysl, Timm23, Cep20, Ctnnd1, Szt2, Errfi1, Gm20696, C1d,
Taf10, Ppid, Zfp213, Syap1, Il4i1, Nars1, Fam91a1, Apbb3, Prkd3, Nr1d1, Syk, Foxl2, Tmem69, Haus2, Hilpda, Gm28308, Ifi35, Snx10, Ganc, Gdf9, Ddx49, Stxbp6, Ncoa2, Lhx2, Aldoa,
Parp10, Fam149a, Rpl24, Rhobtb1, Cebpg, Cit, Suclg1, Sptssa, Mtbp, Fam221a, Rnasek, Slc33a2, Ankra2, Rpl9, Ndufaf8, Entpd5, Srpk2, Ppp1ca, Klhdc8a, Zfp109, Eaf2, Cdc50a, Dpf2, Rpl8, Zbtb42,
Cdh24, Tspan2, Dnaaf5, Ddx50, Ankrd13b, Atp6v1b2, Mtdh, B3glct, Vgll4, Ippk, Wars1, Rap1gds1, Cenpm, Tram2, Inpp5f, Ctsh, Ppic, Armc1, Kif11, Ccdc73, P2ry2, Map3k8, Adgrg6, Pam, Greb1l,
Zfp846, H4c1, Tdp2, Vapa, Cfdp1, Tomm70a, Gpr108, Cbr1, Vps26b, Mamstr, Rps5, Mtmr3, Cfap298, Dag1, Hnrnpa2b1, Hsd3b7, Rsph3b, Ttc3, Xpc, Rps23, Nadk, Osbpl3, Zfp974, Ankrd39, Poldip2,
Rnf123, Washc4, Lsm10, Sigmar1, Med29, Tm2d1, Aldh16a1, Map3k12, Mterf3, Zbtb2, F2r, Mff, Wdpcp, Airim, Mafg, Mta1, Tnfaip8l1, Ankrd13c, Zfp827, Piezo2, Arcn1, Eepd1, Mark2, Ankrd40, Aebp2,
Canx, Prkar1b, Mkln1, Cox7a2l, Prpf38a, Rexo1, Zfx, Edem3, Hexim1, Tmem8b, Vdac2, Rbks, Prpf3, Prpf18, Paics, Wnk1, Ap3d1, Fkbp2, Ssc4d, Zfp933, Slc39a7, Ubald2, Tnfrsf21, Ctdsp2, Sec22b,
Cdon, Tyw5, Uap1l1, Ccdc17, Slc31a2, Apbb1ip, Ascc2, Plod1, Asap2, Lmna, Atp5me, Fem1a, Itm2c, Aftph, Zfp784, Pex19, Ddx27, Fam174a, Acbd6, Fbxo25, Tns3, Rtf2, Csrp2, Supv3l1, Mcm3ap,
Vhl, Usp24, Osbpl7, Rnf19a, Slc35f5, Fam43a, Pdpk1, Adam10, Cars1, Twist1, Mtf1, Kcnc1, Smc5, Incenp, Cabyr, Smtn, Zbtb46, Dhx15, Pip5k1a, Casp9, Psmg2, Ptrh1, Stradb, Acaa1a, Tmed5,
Cyb5r4, Kdm4c, Diaph1, Tm9sf3, Scarb2, Eif2s3x, Pdcd2l, Mapk8ip3, Tmem167b, Psmb3, Cdk12, Haghl, Gm43738, Csgalnact1, Lrrfip1, Slc25a11, Elf2, Ddx10, Naa16, Grcc10, Fosl1, Plxna4, Zfp952, Tm4sf1, Tbc1d5,
Rgl3, Ppm1m, Atad2, Zfp771, Chordc1, Cimip2a, Hpcal1, Xbp1, Nob1, S100pbp, Zfp760, Rai1, Mief1, Rnf114, Tctn1, Kbtbd6, Mre11a, Pmepa1, Timp3, Abtb2, Zfp512b, Slc27a4, Gas2l3, Gtf2ird1, Cdx2,
Blcap, Osbpl1a, Anapc7, Slc45a4, Nvl, Sema3f, Dhodh, Lmbrd1, Ilf2, Fhdc1, St3gal5, Zc3h7a, 2700049A03Rik, Pigh, Mthfd2, Ciart, Arhgap31, Slc25a51, Pcca, Brms1, Xpo1, Tsc2, Klf4, Parl, Rps4x,
Arid5a, Col5a1, Met, Sack1h, Polm, Map3k9, Sash1, Ifitm2, Pcdh19, Eef1b2, Gm9776, Ece2, Socs7, Leo1, Ptprn2, Tube1, Polb, Lamtor4, Nectin3, Sars2, Atr, Rfxap, Efcab9, Rpl17, Slc25a43,
Pgrmc2, Mdm2, Nol4, Gng10, Hbs1l, Orc4, Rccd1, Slc25a36, Prag1, Skp2, Pdia6, Sh2b2, Pbx4, Lpin1, Brf1, Vkorc1, Btbd8, Pigo, Ipo4, Rpain, Pdxdc1, Tubg2, Smyd2, Pno1, D630036H23Rik,
Ykt6, Diablo, Rab11fip3, Sh2b1, Nsmce1, Zfp942, Gmeb2, N4bp2, Frat1, Xpnpep3, Psmd12, Emc10, Kifbp, Map3k10, Cep170, Tex261, Gm20517, Shld2, Usp38, Gm28557, Pdp1, Ubr5, Ints6l, Lnx2, Ggnbp1,
Ddias, Zfp106, Top1mt, Ogfr, Cdc123, Rnf187, Fahd1, Prrg4, Cic, Snx11, Mex3c, Sys1, Wnt7b, Ube2h, Wdsub1, Gatb, Ubap2l, Nans, Tecpr2, Nr6a1, Capza2, Ywhae, Elac2, Cnpy4, Sphk2,
Ugcg, Scamp5, Efcab14, Homer3, Sgo1, Wipf1, Pi4k2b, Gins3, Arhgef4, Rpl26, Hectd1, Tnks2, Nckipsd, Zfp703, Nrdc, Trim41, Mpc2, Commd8, Nop53, Ndufb6, St3gal2, Dnajc25, Meak7, Cbarp, Mad1l1,
Lonrf1, Tbc1d31, Nck1, Fchsd2, Etl4, Acaa2, Eral1, Add3, Camsap1, Zfp628, Xrcc5, Slc44a1, Arhgap19, Efnb2, Mbtd1, Txndc15, Gtf2e1, Praf2, Rgs10, Socs1, Elf1, Atpaf1, Tmem123, Agbl3, Rusf1,
Timm22, Ocrl, Epdr1, Bbip1, Trim28, Gm10762, Atp6v1g1, Sgtb, Lemd3, Ankrd28, Dync1li2, Gm7008, Ssbp2, Tnrc18, Mrfap1, Rpl3, Cetn4, Sun2, Aar2, Foxo3, Ticrr, Ppp6r3, Cask, Ldb1, Ap3m2,
Zkscan8, Hycc2, Serf2, Ppig, Rtkn, Ifi27, H2az2, Tfap2c, Ube2k, Ift27, Tarbp1, Ehbp1, Metap2, Adamts6, Ddhd2, Cttn, Rbm3, Ogt, Pja2, Rnpc3, Adat3, Bub1, Arid3b, Lpcat2, Pop5,
Zmat5, Klhdc10, Selenot, Cd151, Snx25, Inip, Creb3l2, Tcp11l1, Orai3, Gm10643, Rnf31, Ficd, Tbc1d13, Ankrd9, Brca1, Tmem176a, Ap1b1, Flna, Fam89b, Ptcd1, Rgp1, Sypl1, Hmmr, Fbxo36, Apaf1,
Pik3ca, Elac1, Dbf4, Trim7, Map2k3, Idi1, Rrp8, Man1a2, Fam114a2, Ncoa6, Appbp2, Pgam5, Slc35d1, Syngr1, Med21, Ttc8, Tsga10, Eif1ad, Sec24c, Plpp3, Zbtb7c, Zfpm1, Fblim1, Gm26938, Pomgnt1,
Prr13, Dusp9, Ccdc18, Coa8, Amhr2, Erlin1, Vwa1, Tubgcp2, Abcc5, Ints12, Casp6, Tnks, Kcnk2, Dbr1, Kazald1, Aptx, Bpnt2, Eif2b5, Txnip, Pex26, Polr3gl, Acer2, Shq1, Sox9, Cbfb,
Tcerg1, Ubl7, Srsf11, Tas1r1, Atm, Brix1, Tbx3, Trappc11, Atrx, Ldlrad3, Ccdc181, Ndufs4, Decr1, Adarb1, Cbln3, Trip13, Pabpc4, Ece1, Msn, Rps15a, Gtpbp1, H2ac13, C2, Uxs1, Fxr1,
Mex3b, Rad54l, Osgin2, Tepsin, Tmem240, Hsf2, Tent4b, Nde1, Tfeb, Pros1, Skil, Rps7, Cbr4, Uba5, Zfp422, Trappc1, Wdr73, Rab9, Cldnd1, Pkd2, Arl10, Cenpi, Gpat4, Lrrc46, Zfyve19,
Dipk1b, Fbxw17, Garin5a, Cstf1, Gmppa, Dbnl, Antkmt, Egfl7, Lsm6, Blvrb, Paqr4, Ipo8, Lcmt1, Ndufv2, Lhpp, Rnf26, Sdhc, Tspan4, Ubn2, Pabpc1, Ankrd17, Bms1, Pop1, Serf1, Fbxo6,
Tob1, Cog7, Ilk, Ptgs1, Tesk2, Ube2j2, Kmt2d, Eprs1, Plin2, Sepsecs, Fbxl20, Gpatch8, Prkaa1, Dnajc2, Garin1b, Rnf6, Ube2t, Gm5475, Boc, Lman1, Usp39, Wdr19, Qng1, Fam50a, Dhrs11,
Mmab, Sh3kbp1, Sel1l, Crls1, Bloc1s2, Rasa3, Mettl23, Nt5dc1, Gata3os, Ppp4r1, Trpc4ap, Etf1, Ftl1, Auh, Sgsm3, Ppp1r21, Jag1, Mlxip, Washc3, Fermt1, Tigd5, Plekha5, Plk2, Hnrnpm, Stim1,
Ajuba, Ecm1, Gca, Xrcc4, Adipor2, Jmjd8, Prim2, Slc25a44, Sh3bp1, Usp10, Mex3d, Fbrsl1, Ankrd54, Nckap1, Prpsap1, Bsg, Mphosph9, Ndufc2, Vamp2, Chst1, Mocs1, Ppm1b, Upp2, Recql, Isca1,
Mlf1, Gon7, Prob1, Rexo4, Ints14, Trip4, Cpne3, Sh3bp2, Dcbld2, Ddx20, Dennd4c, Snta1, Cep131, Frmd8, Grwd1, Icmt, Dus1l, Mosmo, Slc39a9, Ano1, Klhdc1, Ino80, Wbp1, Pdap1, Itgb4,
Kdelr2, Helb, Rpap1, Sec13, Ccdc51, Atp6v0d1, Otub1, Amd1, Cfap36, Lins1, Slc35a4, Kat2a, Dpy19l1, Thada, Pals2, Cib1, Mrpl38, Rpl7a, Pik3r5, Top3b, Lix1l, Mtmr2, Ndufb5, Cavin3, Zdhhc24,
Dcp1b, Dynll2, Pigl, Map2k7, Lfng, Dynll1, Map3k2, Tmem144, Tada2a, Gnl3l, Polk, Gabarap, Pou2f1, Fra10ac1, Ube2v1, Tsc22d3, Nnt, Sh3bgrl, Prps1, Igf2bp2, Atox1, Tubgcp6, Usp40, Mrpl35, Cadm1,
Pacc1, Smurf1, Fam216a, Dnajb5, Gcc2, Tle1, Zfand5, Lhx3, Wdr18, Rhoq, Irgq, Hax1, Rtf1, Rictor, Sar1a, Zfp975, Bola1, Donson, Ube4b, Slc25a32, Atp5f1c, Utp20, Nudt16l1, Thap11, Lrrc45,
Zfp526, A930002H24Rik, Mark4, Gramd2a, Rad23a, Sp4, Glrx, Max, Ppp6r1, Tmsb4x, Aldh4a1, Ska3, Dmwd, Deptor, Dhcr24, Nopchap1, Unc119b, Ift25, Zbtb49, Tuba1b, Rfc1, Zfp747l1, Ndrg3, Tnfsf12, 4930558K02Rik,
Ano10, Ikzf5, Ankrd52, Tor1b, Gm9903, Ddhd1, Nt5c2, Pctp, Fzd5, Ldah, Sart3, Syngr2, Slc36a1, Eif4g3, Septin10, Septin7, Dusp11, Sec61g, Fpgs, Six4, Uba2, Sertad1, Mbtps2, Tmtc3, Grsf1,
Mapk8ip2, Fmn2, Plekhm1, Nab2, Il7, Cryz, Gpatch1, Por, Smarcad1, Slc38a1, Dnaja4, Usp1, Trir, Cdc6, Camkmt, Armc10, Gart, Taok1, Zfp696, Dhx36, Kcnk3, Luzp1, Stambpl1, Cltc, Pink1,
Abl2, Foxo4, Trip6, Pik3r2, Pfkl, Rab3ip, Sprtn, Ss18, Rasal2, Phf21a, Taf13, Ufsp1, Ramp3, Polr2j, Psmd1, Rpl27a, Poli, Klf11, Vti1b, Dst, Pfn2, Magoh, Tubb2a, Sec11a, Osr2,
Homer1, Cep70, Optn, Relt, Hnrnpab, Gpr137b, Desi2, Scly, Mbd4, Kbtbd7, Fam162a, Phb2, Fhl3, Polr3c, Rnf34, Mrps18c, Dtnb, Pold2, Pfkm, Mrto4, Zbtb14, Ubald1, Cln8, Atp5mj, 4833439L19Rik,
Tapt1, Nutf2, Golga4, Trpm4, Lamp1, Cherp, Rheb, Mageb3, Plxna2, Tbcel, Gjb4, Tnfsfm13, Scai, Fbxo24, Arl6, Itpr2, Afg3l1, Ssb, Nuak2, Trp53bp2, Mark3, Trrap, Sde2, Rars1, Tshz1,
Ezh2, Adck1, Ptger1, Ralgapa2, Plekha3, Glmp, Gprasp3, Ano6, Brca2, Sgpl1, Cdc26, Caprin1, Dph6, Mtln, Gmps, Sclt1, Mims2, Iscu, Abca5, Wdr26, Ccdc74a, Tmem185a, G3bp1, Cxcl12, Coq8b,
Abraxas2, Gpbp1l1, Prdx4, Gemin7, Mrpl28, Hmgxb3, Fzr1, Lrpap1, Mrps30, Rps3, Ikzf2, Shb, Prelid3b, Spry4, Polr1g, H6pd, Eef1e1, Fbxo42, Rbms1, Hivep1, Ints6, Cfap97, Nudt21, Arhgap12, Pcolce,
Snrpb, Dcaf15, Daglb, Rnf122, Tmem131, Rnf113a2, Smarcc1, Rap1gap, Ttbk2, Lrba, Actn1, Nemp2, Snx14, Elk3, Fan1, Map2k2, Tmbim4, Hmox1, Nanog, Cops9, Epha2, Agpat5, Phf19, Zbed4, Gm42688,
Mphosph8, Nap1l3, Dtl, Nip7, Ano8, Zfp598, Pakap, D5Ertd579e, Tfe3, Nup42, Cab39, Pacs1, Chpf, Poglut2, Enoph1, Caprin2, Ubl5, Slc6a9, Ccnd1, Emd, Btbd7, Col4a5, Kmt5a, Pcyt2, Plekhh3,
Eri2, Ssh1, Ppp2r5d, Ccn2, Cnn2, Phip, Ptpn2, Papln, Kctd5, Adam15, Eif3a, Dennd1b, Itpr3, Eif4a1, Tada1, Gsk3b, Garre1, Lrrc8d, Ciao1, Dgkd, Itpkc, Rhoc, Spata33, Tbl2, Cdr2l,
Il10rb, Pcbp1, Magi1, Ptbp2, Epc2, Ninl, Lekr1, Tmem135, Tigd2, Klf2, Rai14, Vps28, Rhog, Tubb5, Hipk3, B630019K06Rik, Acyp1, Cpt1a, Ptprs, Casp8ap2, Spsb1, Trp53i13, Wdr47, Mcub, Zscan2,
H1f4, Nprl3, Mgp, Mapk7, Ino80c, Ogfod1, Chuk, Ndufaf7, Rpl27, Acat3, BC049762, Zmiz2, Pdha1, Sf3b1, Scaf4, Lztfl1, Id3, Cat, Hps4, Fdx1, Nfs1, Tvp23b, Atp5mg, Apex1, Iqgap2,
Dtwd1, Ate1, Mcfd2, Pdcl3, Ccdc112, Trappc6b, Snd1, Nup133, Ift80, Nmrk1, Phf23, Ube2w, Gmppb, Ift122, Smad1, Ghr, Snx17, Gm5447, Mmadhc, Itgav, Ocel1, Aldoc, Vim, Kcnh1, Tex30,
Bcat2, Hspa1a, Bhlhe40, Rpl39, Pop7, Trpm7, Ddx17, Atp5pf, Pih1d2, Zfp362, Rps6ka3, Glyr1, Pot1b, Wsb1, Cnbd2, LTO1, Cdc42se2, Acsl4, Atad2b, Fam3a, Cyb5d2, Slc25a24, Ppard, Ppib, Phf20,
Eef2kmt, Mad2l2, Pkn1, Dll1, Pafah1b1, Trappc6a, Siah2, Gatd3a, Coprs, Kpna1, Dnhd1, Ttll7, Ptges3l, Stx6, Col4a2, Raet1e, Cry1, Ttc27, Ephb3, Bcar3, Hes1, Schip1, Gm49342, Vps26c, Arhgap21,
Riok2, Galnt2, Eif2b4, Oaf, Tbce, Cdk1, Psmb9, Zfp27, Kcnh6, Pkp4, Rnf38, Nol4l, Sgms2, Orai1, Rpp30, Entr1, Txnl4a, Ndufa9, Pcna, Ctsb, Spice1, Ndufv1, Lrch3, Uxt, Adck5,
Nkrf, Slc41a1, Pax5, Abce1, Plekhb2, Tmem62, Inava, Lca5, Lin52, Fam219b, Txnrd3, Ccn4, Trim14, Jade3, Ech1, Saraf, Cox8a, Supt16, Chic2, Lrrc24, Aqr, Copa, Borcs6, Ankrd10, Vti1a,
Ypel2, Slc35b3, Fkbpl, Ppp4r2, Tcf12, Gpt2, Sumo1, Ndufb8, Psme4, Cyfip1, Trip11, Pdcd4, Sdc2, Urod, Cntnap1, Paqr8, Asphd1, Abt1, Bag1, Stam, Herpud1, Slc49a3, Psmd2, Tmem9b, Sdf4,
Vdac1, Lonrf3, Zfp444, Twf1, Lamtor2, Rhob, Rabggtb, Gja1, Atg4c, Smox, Eme1, E2f2, Galnt7, Atp9b, Cebpz, Nfix, Tmem258, Csf1, Zhx2, Zfp40, Ttc7, Ptpa, Csnk1g1, Slc30a7, Ddah2,
Odf2, Arl3, Top3a, Ramac, Polr2k, Cops7a, Zfp263, Arhgap44, Glcci1, Cd2ap, Uhrf2, Timm9, Anapc10, Fam20c, Ppp1r12c, Inpp5k, Trf, Gtf3c3, Bcl7b, Tmem79, Lamb2, Glt28d2, Frmd4a, Keap1, Sesn3,
Gapdh, Spata24, Galt, Cep350, Atp7a, Macf1, Zfp707, Baiap2, Ldlrad4, Ttc4, Prdx1, Ergic3, Runx2, Wdr93, Aldh3b1, Zfp326, Man1b1, Guk1, Tmem87b, Zfp324, Cfl1, Wdr12, Katna1, Procr, Mindy2,
Igsf8, Cep104, Ccdc59, Dop1b, Snx15, Sp3, Ccdc34, Ccdc159, Rad9b, Rab2a, Tmem87a, Mrps10, Pofut4, Srd5a1, Pttg1, Ifrd2, Snhg16, Katnb1, Thoc2l, Fam98a, Lbr, Vps33b, Pycr1, Gbp4, Fkbp1a,
Zswim9, Ucp2, Gjc1, Itsn2, Ncoa1, Rtn3, Fam193b, Sez6l2, Abcb10, Mul1, Ndc1, Atp10a, Ddx59, Ndufa8, Parg, Nol6, Prkcsh, Psmd9, Ppil4, Kctd17, Sirt6, Ccdc15, Rsbn1, Zc3hav1l, Kin,
Ccnf, Rida, Trip12, S100a4, Zfp599, Eif2s2, Ttc9, Fbxl3, Rab5b, Plau, Psma7, Tipin, B4galt7, Emg1, Id2, Cep72, Entpd7, Atp1b3, Cenpn, Rarg, Faf2, Fubp1, Cep192, Nsun4, Mtg2,
Hs2st1, Mrpl32, Rex1bd, Zc3hav1, Rps16, Rbm12b2, Tbc1d8b, Cgnl1, Apmap, Zranb3, Depdc1b, Rab4b, Msrb2, Arrdc3, Ofd1, Dcaf12, Zfp553, Krt18, Vars1, Lars1, Tcf25, Pik3ip1, Thbd, Nedd9, Erh,
Map4k5, Ndfip2, Hspg2, Gm10699, Asl, Clk4, Dstn, Kif23, Slc39a10, Nfyb, Pcgf2, Kdm4a, Arl4d, Aplf, Upf3a, H2ac22, Rabac1, Clta, Polr2e, Fam110a, Samhd1, Impa1, Phldb1, E2f6, Fbxl19
